Serine measurement
Homo sapiens, DisGeNET, all sources

UMLS: C0523888
Class: Laboratory Procedure

Score 0.1 to 0.3 (9):
CCT6A, NIPSNAP2, PHKG1, PSPH, PSPHP1, SUMF2, CHCHD2, ZNF713, ASPG
